TINCR (Homo sapiens): relations recorded in curated interaction databases

TINCR interacts with PSMA3 (BioGRID) [PMID 25416956]; STAU1 (BioGRID) [PMID 23201690]; TRIM25 (BioGRID) [PMID 29117863].